Organism: Homo sapiens
Source: Harmonizome dataset CTD Gene-Chemical Interactions
Set type: chemical
Association: gene-chemical associations by manual literature curation
Measurement: association by literature curation

Genes (9):
- CPT1A (carnitine palmitoyltransferase 1A)
- DGAT1 (diacylglycerol O-acyltransferase 1)
- HNF4A (hepatocyte nuclear factor 4 alpha)
- PPARG (peroxisome proliferator activated receptor gamma)
- PPARA (peroxisome proliferator activated receptor alpha)
- GSTA1 (glutathione S-transferase alpha 1)
- SHBG (sex hormone binding globulin)
- CES1 (carboxylesterase 1)
- ACOX1 (acyl-CoA oxidase 1)

Gene set: Palmitoyl Coenzyme A
Link: http://ctdbase.org/detail.go?type=chem&acc=D010171
